Organism: Homo sapiens
Source: Harmonizome dataset DISEASES Text-mining Gene-Disease Association Evidence Scores 2025
Set type: disease
Association: gene-disease associations from automated text-mining of biomedical literature
Measurement: association by text-mining

Genes (76):
- MMP8 (matrix metallopeptidase 8)
- IL6 (interleukin 6)
- CRP (C-reactive protein)
- CXCL8 (C-X-C motif chemokine ligand 8)
- IL1B (interleukin 1 beta)
- S100A12 (S100 calcium binding protein A12)
- TNF (tumor necrosis factor)
- IL1A (interleukin 1 alpha)
- IL10 (interleukin 10)
- OXT (oxytocin/neurophysin I prepropeptide)
- CCL2 (C-C motif chemokine ligand 2)
- CD68 (CD68 molecule)
- CXCL10 (C-X-C motif chemokine ligand 10)
- IGFBP1 (insulin like growth factor binding protein 1)
- CCL4 (C-C motif chemokine ligand 4)
- TLR4 (toll like receptor 4)
- TLR2 (toll like receptor 2)
- S100A8 (S100 calcium binding protein A8)
- IFNG (interferon gamma)
- CSF3 (colony stimulating factor 3)
- CCL3 (C-C motif chemokine ligand 3)
- ICAM3 (intercellular adhesion molecule 3)
- MMP9 (matrix metallopeptidase 9)
- DEFA1B (defensin alpha 1B)
- CEACAM8 (CEA cell adhesion molecule 8)
- FCGR1A (Fc gamma receptor Ia)
- CCL5 (C-C motif chemokine ligand 5)
- ELANE (elastase, neutrophil expressed)
- CXCL6 (C-X-C motif chemokine ligand 6)
- HP (haptoglobin)
- FUT4 (fucosyltransferase 4)
- MPO (myeloperoxidase)
- IL17A (interleukin 17A)
- IL4 (interleukin 4)
- HMGB1 (high mobility group box 1)
- FN1 (fibronectin 1)
- PGF (placental growth factor)
- ICAM1 (intercellular adhesion molecule 1)
- TREM1 (triggering receptor expressed on myeloid cells 1)
- IL18 (interleukin 18)
- FOXP3 (forkhead box P3)
- MBL2 (mannose binding lectin 2)
- FGR (FGR proto-oncogene, Src family tyrosine kinase)
- AGER (advanced glycosylation end-product specific receptor)
- IL2 (interleukin 2)
- PLAGL1 (PLAG1 like zinc finger 1)
- CD4 (CD4 molecule)
- CASP1 (caspase 1)
- LCN2 (lipocalin 2)
- HPR (haptoglobin-related protein)
- SPTB (spectrin beta, erythrocytic)
- TEK (TEK receptor tyrosine kinase)
- LTA (lymphotoxin alpha)
- CXCL1 (C-X-C motif chemokine ligand 1)
- TMPRSS2 (transmembrane serine protease 2)
- LTF (lactotransferrin)
- CSF2 (colony stimulating factor 2)
- ACE2 (angiotensin converting enzyme 2)
- ENG (endoglin)
- S100B (S100 calcium binding protein B)
- OXTR (oxytocin receptor)
- IL1RN (interleukin 1 receptor antagonist)
- SELE (selectin E)
- EPO (erythropoietin)
- CD163 (CD163 molecule)
- PTPRC (protein tyrosine phosphatase receptor type C)
- DEFA3 (defensin alpha 3)
- IL13 (interleukin 13)
- IL5 (interleukin 5)
- H4C8 (H4 clustered histone 8)
- H4C15 (H4 clustered histone 15)
- H4C9 (H4 clustered histone 9)
- H4C1 (H4 clustered histone 1)
- CRH (corticotropin releasing hormone)
- H4C11 (H4 clustered histone 11)
- ORM1 (orosomucoid 1)

Gene set: Funisitis
A connective tissue disease that is an inflammation of the connective tissue of the umbilical cord. (Human Disease Ontology, DOID_0050698)
